MP_ABNORMAL_INTESTINAL_PERISTALSIS
Mus musculus, MSigDB 2026.2.Mm, Mammalian Phenotype Ontology

altered intestinal movement characterized by waves of alternate circular contraction and relaxation of the muscular walls of the bowel that move bowel contents forward

Exact source: MP:0003289

Members (20):
Nrtn, Aebp2, Lmod1, Rbks, Psap, Dlx2, Slc6a4, Smtn, Ret, Kif26a, Nkx2-3, Clmp, Adgrg7, Gfra1, Ntsr1, Gdnf, Gucy1b1, Gfra2, Myh11, Prkg1
